# Hyperemia

Organism: Homo sapiens
Source: Harmonizome dataset DisGeNET Gene-Disease Associations
Set type: disease
Association: gene-disease associations curated from genetic association studies
Measurement: genetic association by data aggregation from genome-wide association and other genetic association studies

The presence of an increased amount of blood in a body part or an organ leading to congestion or engorgement of blood vessels. Hyperemia can be due to increase of blood flow into the area (active or arterial), or due to obstruction of outflow of blood from the area (passive or venous).. The presence of an increased amount of blood in a part or organ; engorgement. (Experimental Factor Ontology, EFO_0003822)

Genes (61):
ADA, ADCYAP1, ADIPOQ, ADRB1, ADRB2, AFP, AGT, AMPD1, ANGPT2, APOE, BDKRB2, CAD, CAT, CD59, CEBPZ, CYP2J2, DHCR24, DLD, ESR1, EXTL3, FLNA, HGF, HMOX2, HNF1A, HRH1,
HRH2, HRH3, IFNB1, IL10, IL1B, IL2, IL9, ITGB2, KNG1, LAD1, LIPC, MDFIC, MMP9, MPO, MT-CO1, MT-CO2, MTOR, NOS2, NOS3, NT5E, OSM, P2RY12, PTGS1, PTGS2, PTH,
PTPN11, PTX3, SERPINE1, TAC1, TBCC, TEK, TNF, TREX1, VEGFA, VPS51, ZNF143

Link: https://www.disgenet.org/browser/0/1/0/C0020452
